Disease: Mitochondrial Progressive Myopathy with Congenital Cataract, Hearing Loss, and Developmental Delay
Species: Rattus norvegicus
Database: Rat Genome Database disease ontology annotations
Identifier: DOID:9007052
Synonyms: combined mitochondrial complex deficiency; CONGENITAL CATARACT-PROGRESSIVE MUSCULAR HYPOTONIA-HEARING LOSS-DEVELOPMENTAL DELAY SYNDROME; GFER-RELATED CONDITION; mitochondrial progressive myopathy with congenital cataract and developmental delay; MPMCD; myopathy with cataract and combined respiratory chain deficiency
Parent terms: is a mitochondrial myopathy; is a cataract; is a Hearing Loss; is a Developmental Disabilities
Evidence codes: ISO sequence orthology

Genes annotated directly (2):
- Gfer (growth factor, augmenter of liver regeneration): ISO from CTD; ISO from OMIM; ISO from ClinVar PMID:18414213
- Ryr1 (ryanodine receptor 1): ISO from ClinVar PMID:18813041
